Set: TG(24:0/20:5(5Z,8Z,11Z,14Z,17Z)/22:1(13Z))
Species: Homo sapiens
Database: Harmonizome dataset HMDB Metabolites of Enzymes
Link: http://www.hmdb.ca/metabolites/HMDB47636
Set type: metabolite
Association: protein-metabolite associations by manual literature curation
Measurement: association by literature curation

Genes (34):
APOA5, PNLIP, CES1, LPL, APOA1, MOGAT2, PNPLA3, PNPLA4, DGAT2, MOGAT1, PNLIPRP1, MGLL, SLC27A1, CPT1B, CPT1A, PNLIPRP2, CETP, MOGAT3, LIPE, APOC3, CEL, PLB1, LIPF, MTTP, CPT2,
P4HB, APOB, LIPG, CD36, LIPC, DGAT1, LIPA, APOA4, APOE
